Organism: Canis lupus familiaris
Source: Gene Ontology annotations
Aspect: molecular function
Evidence codes: IBA biological aspect of ancestor; IEA electronic annotation

Genes annotated directly (3):
- NRXN3 (neurexin 3): enables, IBA
- NRXN2 (neurexin 2): enables, IBA
- SNTG2 (syntrophin gamma 2): enables, IEA

GO term: neuroligin family protein binding
Binding to a member of the neuroligin protein family, neuronal cell surface proteins that mediate synapse formation.
Identifier: GO:0097109
Parent terms: is a signaling receptor binding
